# miR-190-5p (seed GAUAUGU)

Organism: Homo sapiens
Source: TargetScanHuman 8.0
Method: default predictions from seed matches in 3' UTRs; a lower score predicts stronger repression

Members: hsa-miR-190a-5p UGAUAUGUUUGAUAUAUUAGGU; hsa-miR-190b UGAUAUGUUUGAUAUUGGGUU

Cumulative weighted context++ score -0.4 or lower (27):
ADGRB3 AMMECR1 ANKRD34A CACNB2 CAT CDIN1 CEBPA ERG FGF10 FGF14 GPHN KCNA4 KLF15 LPP MED4 NEUROD1 NLGN1 OSBPL6 OTUD4 PTHLH RBAK SAMD4A SMAD2 STK38L TMEM161B
TP53INP1 ZNF652

Score from -0.4 to -0.2 (59):
- HAS2 (hyaluronan synthase 2)
- EBF3 (EBF transcription factor 3)
- TCF4 (transcription factor 4)
- HECA (HECA ribonucleoprotein granule regulator)
- TCF3 (transcription factor 3)
- EPC2 (enhancer of polycomb 2)
- HCN1 (hyperpolarization activated cyclic nucleotide gated potassium channel 1)
- MYO5A (myosin VA)
- BNIP3L (BCL2 interacting protein 3 like)
- POU3F2 (POU class 3 homeobox 2)
- CHD7 (chromodomain helicase DNA binding protein 7)
- CXXC4 (CXXC finger protein 4)
- GUCY1A2 (guanylate cyclase 1 soluble subunit alpha 2)
- NRXN3 (neurexin 3)
- TNRC6A (trinucleotide repeat containing adaptor 6A)
- SLC35F5 (solute carrier family 35 member F5)
- NKX6-1 (NK6 homeobox 1)
- PLD1 (phospholipase D1)
- UNC5D (unc-5 netrin receptor D)
- SMC6 (structural maintenance of chromosomes 6)
- BACH2 (BACH transcriptional regulator 2)
- SYNJ1 (synaptojanin 1)
- CACNB4 (calcium voltage-gated channel auxiliary subunit beta 4)
- KCNJ6 (potassium inwardly rectifying channel subfamily J member 6)
- EMC2 (ER membrane protein complex subunit 2)
- TAOK3 (TAO kinase 3)
- MARCHF1 (membrane associated ring-CH-type finger 1)
- RAB8A (RAB8A, member RAS oncogene family)
- STC1 (stanniocalcin 1)
- SLC49A4 (solute carrier family 49 member 4)
- PCDH17 (protocadherin 17)
- FOXJ3 (forkhead box J3)
- AGFG1 (ArfGAP with FG repeats 1)
- YTHDF3 (YTH N6-methyladenosine RNA binding protein F3)
- NPNT (nephronectin)
- HSPA4L (heat shock protein family A (Hsp70) member 4 like)
- MYEF2 (myelin expression factor 2)
- NRG3 (neuregulin 3)
- METAP1 (methionyl aminopeptidase 1)
- RCOR1 (REST corepressor 1)
- NEGR1 (neuronal growth regulator 1)
- PPTC7 (protein phosphatase targeting COQ7)
- SLITRK1 (SLIT and NTRK like family member 1)
- PALS2 (protein associated with LIN7 2, MAGUK p55 family member)
- STK24 (serine/threonine kinase 24)
- MEF2C (myocyte enhancer factor 2C)
- ACTR3 (actin related protein 3)
- CNR1 (cannabinoid receptor 1)
- MFAP3L (microfibril associated protein 3 like)
- CDKN1B (cyclin dependent kinase inhibitor 1B)
- AC012215.1
- HMGA2 (high mobility group AT-hook 2)
- KCNQ5 (potassium voltage-gated channel subfamily Q member 5)
- PHLPP1 (PH domain and leucine rich repeat protein phosphatase 1)
- PTPRS (protein tyrosine phosphatase receptor type S)
- P2RY1 (purinergic receptor P2Y1)
- ST6GAL2 (ST6 beta-galactoside alpha-2,6-sialyltransferase 2)
- TBC1D14 (TBC1 domain family member 14)
- ELAVL4 (ELAV like RNA binding protein 4)

Score weaker than -0.2, or not scored (137):
PRDM16, TRPS1, CEP128, KIF2A, SGSM1, XPO1, MEF2A, DICER1, TNKS, HNRNPA0, CREB1, NOVA2, IGF1, CCND2, CEP170, NEMP2, IRF2BP2, DMD, DENND5B, AAK1, NFIB, GAN, NFIA, BLOC1S6, DAG1,
ZNF280C, PAPOLG, SLC30A4, NOLC1, GDF11, LDLRAD4, CSMD1, SDK2, SETBP1, MAP1B, CPLX2, CLOCK, AHSA2P, FGF2, CAMK1D, OVOL1, CA10, SLC35A3, WDFY3, LRP1B, ESR1, EPHB2, HNRNPA2B1, FBN1, NR6A1,
SHISA9, NBEA, GABRB1, ATG7, SYNGAP1, GDAP2, HECW2, USP15, ZNF207, SRSF1, CDH2, NUCKS1, TSHZ1, MRTFB, CCSER1, NOL4L, FNDC3A, ITSN1, KPNA4, PHIP, PPP3R1, SLC71A2, PARG, MAN2A1, NRG1,
MYO9A, LPGAT1, MAGI2, SBNO1, PITPNA, MEX3B, TNRC6C, RAB10, ARF4, LIN7A, TRIO, NAV3, DCLK1, RIC1, TOGARAM1, CNGB3, NFASC, HAP1, STK35, USF3, ANXA7, MB21D2, TXK, AP3D1, GPR26,
DIRAS2, KCNB1, CELF6, ROCK1, PLCB4, RUNX1T1, ZIC3, MBD5, COQ10B, RLIM, CALML4, CAND1, FOXP2, VAPB, SHANK2, PAX5, PARP8, TLCD4, RCAN2, TNPO1, ROBO2, SLC17A6, TNRC6B, PTGR3, ATXN7L1,
FNDC3B, SAMD8, FAM110B, RPS6KA3, PAX6, KCNG3, RIMKLA, HGF, YARS1, PTCH1, TENM1, CLCN3
